Organism: Mus musculus
Source: MSigDB 2026.2.Mm, GO molecular function

Members (8):
Hmga1, Hmga2, Polb, Polg, Poll, Polq, Xrcc5, Xrcc6

Gene set: GOMF_5_DEOXYRIBOSE_5_PHOSPHATE_LYASE_ACTIVITY
5'-deoxyribose-5-phosphate lyase activity
Exact source: GO:0051575
